Organism: Homo sapiens
Source: Enrichr library Rummagene transcription factors
Set type: gene sets mined from supplementary tables of open-access papers
Resource: https://rummagene.com/

Genes (235):
SPSB1 CTTN IL4 HGF ELL2 GRK3 LGALS12 CRYGD CCL1 BEX2 PXYLP1 NR3C1 GATA1 ZDHHC23 RBM38 CXCR6 BEGAIN KATNAL2 MTURN CREB3L4 BIK TERT EVA1A P2RY14 HERC6
LDHC DRC10 CHD3 DPEP2 TNFRSF4 PLCL1 IL9R TESPA1 SLC45A3 RFX8 OSBPL6 CAVIN1 CTSF SLC27A2 DAPL1 CKAP4 FAM3B EHD2 RAB44 AFF2 PRSS3 HOMER3 PTDSS1 TSHR CHRNA6
ZG16B AEBP1 TNFSF11 CNRIP1 PNMT ARMCX1 TCF7 AR FAM117A CEBPE RNASE2 CRLF2 SIX5 CCDC136 ITGA4 AKR1C3 NR4A3 BCL7A FBP1 HS6ST1 SVOPL DUOX2 BACH2 ICA1 CCL23
FAM171A1 SMAD3 AREG SEMA4C ME3 KLRG1 ANXA8L1 CYTL1 NUDT8 ABHD12B MME IGLL1 PTGER3 ANXA1 ICOSLG AKR1C2 RDH10 PLIN2 IRS2 ARRDC4 RNASE3 CCR9 GPR155 ENO3 KCNH2
RGS9 DHRS3 GALC TFDP2 ODAD4 IGLL5 VGF PLAAT3 SLIT1 CCL15 SMIM24 SCN2A TLE1 KBTBD11 RNF43 SPON2 PDE7B ATP6V0A4 PRG2 PTGDR2 AKR1C1 DNTT BCL2L10 TPSB2 RASGRP1
PPP1R27 PRSS3P2 STING1 SLC24A3 B9D1 ST3GAL1 CPA3 STAR DBN1 LRP4 SPIRE2 CDKN1C THBS4 SLC25A29 NT5M MYCN ITGAM SACK1F QPRT SLC25A38 TPCN1 CACNB2 CPNE7 HDC RHBDD2
CX3CR1 MYOZ3 SIPA1L2 GALNT14 ITGA6 IL3RA TPSAB1 HPGD ADCYAP1 AGR2 ABCC5 TNFRSF8 ITPR2 MFAP4 SHD PRSS57 TSC22D1 DACH1 ATP6V0A1 NECTIN3 KLHL24 SRGN GFI1B ANXA8 PDE4D
BACE2 CAMK4 NID2 IL33R BNIP3L VWCE IL2RA SORD PLD1 GP1BB PALM ALKBH2 AKR1C4 GKAP1 HPGDS GAB2 SLC40A1 SETBP1 KRT1 GLCCI1 SMPD3 IKZF2 TLR4 NTNG2 EPAS1
PPM1H JPH1 TRIB2 JMY MEX3A ADARB1 HSD17B8 GAB4 CCR8 HDAC7 BEX1 SMARCD3 ZEB2 CSRP2 APCDD1 MSRB3 GDF11 KIF3A SMYD3 IL13 MORN4 MXD1 TXNRD3 PGM2L1 HSF5
SAMD13 INSM1 PRSS1 POLM PLAC9 ADRA1D PRSS2 ZNF521 NFE2 LAX1

Gene list: PMC4823830-ncomms11171-s2.xlsx-GATA3 Upregulated genes-GeneSymbol GATA3
Study: PMC4823830
